MP:0008525 decreased cranium height
Mus musculus, Enrichr library MGI Mammalian Phenotype 2017

Set type: genes associated with a phenotype

Genes (26):
- Phex (phosphate regulating endopeptidase homolog, X-linked)
- Chuk (conserved helix-loop-helix ubiquitous kinase)
- Sos1 (SOS Ras/Rac guanine nucleotide exchange factor 1)
- Pfas (phosphoribosylformylglycinamidine synthase (FGAR amidotransferase))
- Ids (iduronate 2-sulfatase)
- Axin2 (axin 2)
- Raf1 (Raf1 proto-oncogene, serine/threonine kinase)
- Hspg2 (perlecan (heparan sulfate proteoglycan 2))
- Sumf1 (sulfatase modifying factor 1)
- Abl1 (Abl proto-oncogene 1, non-receptor tyrosine kinase)
- Nppc (natriuretic peptide type C)
- Bmp5 (bone morphogenetic protein 5)
- Lmna (lamin A)
- Tnfsf11 (tumor necrosis factor (ligand) superfamily, member 11)
- Rpl38 (ribosomal protein L38)
- Mir140 (microRNA 140)
- Ddr2 (discoidin domain receptor family, member 2)
- Ptpn11 (protein tyrosine phosphatase, non-receptor type 11)
- Fgfr2 (fibroblast growth factor receptor 2)
- Sh3pxd2b (SH3 and PX domains 2B)
- Papss2 (3'-phosphoadenosine 5'-phosphosulfate synthase 2)
- Mmp14 (matrix metallopeptidase 14 (membrane-inserted))
- Efnb1 (ephrin B1)
- Fgfr3 (fibroblast growth factor receptor 3)
- Sostdc1 (sclerostin domain containing 1)
- Tbx15 (T-box 15)
